PMC7662834 F7
Homo sapiens, Enrichr library PFOCR Pathways 2023

Study: PMC7662834
Set type: genes read from a pathway figure of a published paper
Resource: https://pfocr.wikipathways.org/

Genes (10):
- BAD (BCL2 associated agonist of cell death)
- C2 (complement C2)
- EBPL (EBP like)
- INS (insulin)
- INS2
- INSR (insulin receptor)
- PPL (periplakin)
- RHEB (Ras homolog, mTORC1 binding)
- TSC1 (TSC complex subunit 1)
- TSC2 (TSC complex subunit 2)
